Organism: Homo sapiens
Source: Enrichr library PheWeb 2019
Set type: genes mapped to variants associated with a trait
Resource: http://pheweb.sph.umich.edu/

Genes (13):
- AGMO (alkylglycerol monooxygenase)
- BICC1 (BicC family RNA binding protein 1)
- CDH13 (cadherin 13)
- EIF2B5 (eukaryotic translation initiation factor 2B subunit epsilon)
- IL21 (interleukin 21)
- IRX4 (iroquois homeobox 4)
- NAB1 (NGFI-A binding protein 1)
- PTCHD4 (patched domain containing 4)
- SCUBE1 (signal peptide, CUB domain and EGF like domain containing 1)
- SMOX (spermine oxidase)
- TEP1 (telomerase associated protein 1)
- THPO (thrombopoietin)
- TMEM132D (transmembrane protein 132D)

Gene list: Lipoprotein disorders
